Organism: Mus musculus
Source: Mouse Genome Informatics, Mammalian Phenotype annotations of single-gene genotypes

Genes whose perturbation gives this phenotype (8):
- Il13 (interleukin 13): Il13<tm1.1Anjm>/Il13<tm1.1Anjm> PMID:11591797; Il4/Il13<tm3Anjm>/Il4/Il13<tm3Anjm> PMID:11591797
- Ltb4r1 (leukotriene B4 receptor 1): Ltb4r1<tm1Bodd>/Ltb4r1<tm1Bodd> PMID:16565390
- Tnf (tumor necrosis factor): Tnf<tm1Ljo>/Tnf<tm1Ljo> PMID:15664162; Tnf<tm1Gkl>/Tnf<tm1Gkl> PMID:15664162
- Il4 (interleukin 4): Il4<tm2Nnt>/Il4<tm2Nnt> PMID:17182558; Il4<tm1Cgn>/Il4<tm1Cgn> PMID:15613333; Il4<tm1Nnt>/Il4<tm1Nnt> PMID:11591797; 1 more
- H2-Ab1 (histocompatibility 2, class II antigen A, beta 1): H2-Ab1<bm12>/H2-Ab1<bm12> PMID:12507777
- Sell (selectin, lymphocyte): Sell<tm1Flv>/Sell<tm1Flv> PMID:14662758
- Ifng (interferon gamma): Ifng<tm1Ts>/Ifng<tm1Ts> PMID:9109438; Ifng<tm1Ts>/Ifng<tm1Ts> PMID:9647229
- Traf3ip2 (TRAF3 interacting protein 2): Traf3ip2<tm1Sbn>/Traf3ip2<tm1Sbn> PMID:19155511

Further genes annotated to more specific terms (168):
1700016L21Rik, Acan, Adam8, Adamts5, Aif1, Alox5, Alox5ap, Arid5a, B2m, Batf, Bcl2l1, Bmx, Btk, C3, C3ar1, Ccl2, Ccl4, Ccr1, Ccr2, Ccr6, Ccr8, Cd1d1, Cd276, Cd28, Cd4,
Cd40lg, Cd44, Cd5, Cd69, Cd74, Cd86, Cdkn1a, Cfb, Cfp, Ciita, Clec1a, Clec4d, Clec4e, Clec5a, Coro1a, Crh, Csf2, Ctsb, Ctsl, Ctss, Cxcr2, Dgkz, Dnase1, Dock10, Dock8,
Dusp10, Dusp2, Ephb6, F2, F2rl1, Fas, Fcer1g, Fcgr1, Fcgr3, Fcgr4, Flicr, Ghr, Ghrh, Ghrhr, Gpr174, Gpsm3, Gt(ROSA)26Sor, H2, H2-D1, H2-DMa, H2-K1, H2-T23, Hrh3, Ica1, Icos,
Ifngr1, Ifngr2, Ighm, Il17a, Il17c, Il17f, Il17rc, Il1b, Il1r1, Il21, Il21r, Il23a, Il23r, Il27ra, Il6, Ins1, Irak1, Irf1, Itgax, Kit, Ksr1, Lta, Ltb4r2, Map4k3, Mertk,
Mir155, Mirc33, Mmd, Mmp9, Mog, Mpg, mt-Nd2, Myd88, Ndst2, Nek7, Nfatc1, Nfkb1, Nfkbib, Ninj1, Nlrp10, Nlrp3, Nod2, Panx3, Pdcd4, Pglyrp2, Pik3cd, Pik3cg, Pla1a, Pla2g4a, Plau,
Plcg2, Prf1, Prkcq, Ptger4, Ptgs1, Ptgs2, Rasgrp4, Rel, Rftn1, Rorc, Rpl13a, Shcbp1, Skap2, Slamf9, Slc1a5, Slc5a2, Slfn8, Socs1, Spn, Spp1, Stat4, Stat6, Stk17b, Syvn1, Tarm1,
Tbx21, Tcra, Tcra-J, Tlr4, Tlr9, Tnfrsf1a, Tnfrsf1b, Tnfsf13, Tnfsf15, Tnfsf4, Tpsb2, Tyk2, Tyrobp, Usp15, Vdr, Zap70, Zfp36, Zranb1

Phenotype: decreased susceptibility to autoimmune disorder
reduced likelihood that an organism will develop disease characterized by production of antibodies that react with host tissues or immune effector cells that are autoreactive to endogenous peptides
Identifier: MP:0005351
Synonyms: increased resistance to autoimmune disorder; reduced susceptibility to autoimmune disorder
Parent terms: is a abnormal susceptibility to autoimmune disorder
Child terms with annotated genes: decreased susceptibility to induced arthritis (62); decreased susceptibility to experimental autoimmune encephalomyelitis (81); decreased susceptibility to systemic lupus erythematosus (2); decreased susceptibility to autoimmune diabetes (41); decreased susceptibility to experimental autoimmune uveoretinitis (4); decreased susceptibility to experimental autoimmune myasthenia gravis (4); decreased susceptibility to autoimmune hemolytic anemia (4)
